Organism: Homo sapiens
Source: MSigDB 2026.2.Hs, Reactome pathways

Members (29):
- LRRC8E (leucine rich repeat containing 8 VRAC subunit E)
- CSN1S1 (casein alpha s1)
- MRS2 (magnesium transporter MRS2)
- NIPAL4 (NIPA like domain containing 4)
- LRRC8A (leucine rich repeat containing 8 VRAC subunit A)
- SLC66A1 (solute carrier family 66 member 1)
- NIPA2 (NIPA magnesium transporter 2)
- LRRC8D (leucine rich repeat containing 8 VRAC subunit D)
- AZGP1 (alpha-2-glycoprotein 1, zinc-binding)
- RHBG (Rh family B glycoprotein)
- CSN3 (casein kappa)
- CTNS (cystinosin, lysosomal cystine transporter)
- RHAG (Rh associated glycoprotein)
- LRRC8B (leucine rich repeat containing 8 VRAC subunit B)
- RHCG (Rh family C glycoprotein)
- ADD3 (adducin 3)
- NIPAL3 (NIPA like domain containing 3)
- NIPAL2 (NIPA like domain containing 2)
- NIPA1 (NIPA magnesium transporter 1)
- MMGT1 (membrane magnesium transporter 1)
- DMTN (dematin actin binding protein)
- PIP (prolactin induced protein)
- LRRC8C (leucine rich repeat containing 8 VRAC subunit C)
- ADD2 (adducin 2)
- MAGT1 (magnesium transporter 1)
- TUSC3 (tumor suppressor candidate 3)
- NIPAL1 (NIPA like domain containing 1)
- ADD1 (adducin 1)
- ANKH (ANKH inorganic pyrophosphate transport regulator)

Set: REACTOME_MISCELLANEOUS_TRANSPORT_AND_BINDING_EVENTS
Miscellaneous transport and binding events
Exact source: R-HSA-5223345
